# peptidoglycan muralytic activity

Organism: Aspergillus nidulans FGSC A4
Source: Gene Ontology annotations
Aspect: molecular function
Evidence codes: IEA electronic annotation

A catalytic activity that contributes to the degradation of peptidoglycan.

Genes annotated directly (1):
- ANIA_02719 (lysozyme): enables, IEA

Further genes annotated to more specific terms (3):
- ANIA_06405 (putative secreted glycosyl hydrolase)
- ANIA_08969 (lysozyme)
- ANIA_06470 (lysozyme)

Identifier: GO:0061783
Parent terms: is a catalytic activity
Child terms with annotated genes: lysozyme activity (4)
